Organism: Homo sapiens
Source: miEAA, miRPathDB GO Biological process mature

microRNAs (6):
hsa-miR-1-3p hsa-miR-1-5p hsa-miR-125a-5p hsa-miR-145-5p hsa-miR-21-5p hsa-miR-7-1-3p

microRNA set: regulation of nitric oxide mediated signal transduction
